# NARP syndrome

Organism: Homo sapiens
Source: GenCC gene-disease validity submissions

Genes (1):
- MT-ATP6 (mitochondrially encoded ATP synthase 6): supportive (mitochondrial, Orphanet) PMID:20301352; definitive (mitochondrial, G2P)

Identifier: MONDO:0010794
